transaminase activity
Gallus gallus, Gene Ontology annotations

Catalysis of the transfer of an amino group to an acceptor, usually a 2-oxo acid.

Identifier: GO:0008483
Synonyms: aminotransferase activity
Parent terms: is a transferase activity, transferring nitrogenous groups
Child terms with annotated genes: L-ornithine transaminase activity (1); O-phospho-L-serine:2-oxoglutarate transaminase activity (1); L-kynurenine:2-oxoglutarate transaminase activity (4); 4-aminobutyrate:2-oxoglutarate transaminase activity (1); (S)-3-amino-2-methylpropionate:2-oxoglutarate transaminase activity (1); (R)-3-amino-2-methylpropionate:pyruvate transaminase activity (1); L-kynurenine:glyoxylate transaminase activity (2); L-2-aminoadipate:2-oxoglutarate transaminase activity (1); (2S)-2-aminobutanoate:2-oxoglutarate transaminase activity (1); amino acid transaminase activity (12)
Aspect: molecular function
Evidence codes: IBA biological aspect of ancestor; IEA electronic annotation

Genes annotated directly (1):
- ACCS (1-aminocyclopropane-1-carboxylate synthase homolog (inactive)): enables, IBA

Genes annotated directly: enables, IEA (5):
- GPT2 (glutamic--pyruvic transaminase 2)
- AADAT (aminoadipate aminotransferase)
- GOT2 (glutamic-oxaloacetic transaminase 2)
- GOT1 (glutamic-oxaloacetic transaminase 1)
- AGXT (alanine-glyoxylate aminotransferase)

Further genes annotated to more specific terms (11):
- OAT (ornithine aminotransferase)
- PSAT1 (phosphoserine aminotransferase 1)
- MGAT4A (alpha-1,3-mannosyl-glycoprotein 4-beta-N-acetylglucosaminyltransferase A)
- KYAT1 (kynurenine aminotransferase 1)
- ABAT (4-aminobutyrate aminotransferase)
- GFPT1 (glutamine--fructose-6-phosphate transaminase 1)
- GFPT2 (glutamine-fructose-6-phosphate transaminase 2)
- BCAT1 (branched chain amino acid transaminase 1)
- CISD1 (CDGSH iron sulfur domain 1)
- AGXT2 (alanine--glyoxylate aminotransferase 2)
- KYAT3 (kynurenine aminotransferase 3)
